Organism: Homo sapiens
Source: miEAA, miRWalk GO mature

microRNAs (12):
hsa-let-7d-5p, hsa-miR-1-3p, hsa-miR-1226-3p, hsa-miR-145-5p, hsa-miR-155-5p, hsa-miR-193b-3p, hsa-miR-20a-5p, hsa-miR-342-5p, hsa-miR-34a-5p, hsa-miR-7-5p, hsa-miR-9-5p, hsa-miR-98-5p

microRNA set: GO0044598 doxorubicin metabolic process
